Organism: Homo sapiens
Source: Harmonizome dataset HMDB Metabolites of Enzymes
Set type: metabolite
Association: protein-metabolite associations by manual literature curation
Measurement: association by literature curation

Genes (34):
CPT1A APOB APOC3 LIPC APOA5 LIPF PNPLA3 CETP DGAT2 CES1 LIPA PLB1 PNPLA4 APOA1 CPT2 DGAT1 APOE LIPG CPT1B MOGAT1 CD36 MTTP PNLIP SLC27A1 PNLIPRP1
MOGAT2 LIPE LPL CEL P4HB APOA4 MGLL PNLIPRP2 MOGAT3

Gene list: TG(22:0/22:1(13Z)/20:3n6)
Link: http://www.hmdb.ca/metabolites/HMDB46594
